Organism: Mus musculus
Source: Mouse Genome Informatics, Mammalian Phenotype annotations of single-gene genotypes

Genes whose perturbation gives this phenotype (2):
- Cpa1 (carboxypeptidase A1, pancreatic): Cpa1<tm1.1Satom>/Cpa1<tm1.1Satom> PMID:30045879
- Prss3b (serine protease 3B): Prss3b<tm1.1Satom>/Prss3b<+> PMID:30487519

Further genes annotated to more specific terms (6):
Sirt1 Ift88 Slc39a5 Cftr Pkd1 Agtr2

Phenotype: pancreas atrophy
acquired size diminution of any portion of the pancreas, associated with wasting as from death and reabsorption of cells, diminished cellular proliferation, decreased cellular volume, pressure, ischemia, malnutrition, reduced function or malfunction, or hormonal changes
Identifier: MP:0013295
Synonyms: atrophic pancreas; pancreatic atrophy
Parent terms: is a abnormal pancreas morphology
Child terms with annotated genes: pancreatic acinar cell atrophy (4); exocrine pancreas atrophy (2)
